budesonide
Homo sapiens, DSigDB

Evidence: approved drug, PubChem bioassay activity

Targets (15):
- CYP2C19 (cytochrome P450 family 2 subfamily C member 19)
- TLR3 (toll like receptor 3)
- CYP1A2 (cytochrome P450 family 1 subfamily A member 2)
- NR3C1 (nuclear receptor subfamily 3 group C member 1): IC50 0.00448 uM; EC50 0.0124 uM
- TRHR (thyrotropin releasing hormone receptor)
- MMP9 (matrix metallopeptidase 9): IC50 1.989 uM
- ABCB1 (ATP binding cassette subfamily B member 1)
- CYP2C9 (cytochrome P450 family 2 subfamily C member 9)
- CFTR (CF transmembrane conductance regulator)
- CYP2D6 (cytochrome P450 family 2 subfamily D member 6 (gene/pseudogene))
- MAP3K3 (mitogen-activated protein kinase kinase kinase 3)
- STAT3 (signal transducer and activator of transcription 3)
- IL1B (interleukin 1 beta)
- CYP3A4 (cytochrome P450 family 3 subfamily A member 4): Potency 7.9433 uM
- STAT1 (signal transducer and activator of transcription 1)
